Organism: Sus scrofa
Source: Gene Ontology annotations
Aspect: biological process
Evidence codes: IEA electronic annotation

Genes annotated directly (3):
- LRPAP1 (LDL receptor related protein associated protein 1): involved in, IEA
- RAB11A (RAB11A, member RAS oncogene family): involved in, IEA
- RAB5A (RAB5A, member RAS oncogene family): involved in, IEA

GO term: amyloid-beta clearance by transcytosis
The process in which amyloid-beta is removed from extracellular brain regions by cell surface receptor-mediated endocytosis, followed by transcytosis across the blood-brain barrier.
Identifier: GO:0150093
Parent terms: is a transcytosis; is a amyloid-beta clearance
